Organism: Xenopus tropicalis
Source: Alliance of Genome Resources disease annotations
Evidence codes: IEA electronic annotation

Associated genes (1):
- itpr1 (inositol 1,4,5-trisphosphate receptor type 1): implicated via orthology, IEA based on ITPR1 (Hsa)

Disease: spinocerebellar ataxia 29
An autosomal dominant cerebellar ataxia that is characterized by progressive ataxia, intellectual disability, dysarthria and ophthalmoplegia, and has material basis in mutation in the ITPR1 gene.
Identifier: DOID:0050978
Synonyms: ACV; aplasia of cerebellar vermis; CEREBELLAR ATAXIA, CONGENITAL NONPROGRESSIVE, AUTOSOMAL DOMINANT; cerebellar ataxia, early-onset, nonprogressive; cerebellar vermis aplasia; CNPCA
Parent terms: is a autosomal dominant cerebellar ataxia
